# Hnf1b (HNF1 homeobox B)

Organism: Mus musculus
Source: TFLink, small-scale evidence

Targets (7):
- Pkhd1 (polycystic kidney and hepatic disease 1): inferred by curator [TRRUST]; chromatin immunoprecipitation assay, inferred by curator [GTRD, TRRUST]; PMID 29087512, 15067314, 15647252, 27924024; inferred by curator [TRRUST]; PMID 29087512, 15067314, 15647252
- Pde4c (phosphodiesterase 4C, cAMP specific): chromatin immunoprecipitation assay, inferred by curator [GTRD, TRRUST]; PMID 29087512, 27924024, 21670265
- Onecut1 (one cut domain, family member 1): inferred by curator [TRRUST]; PMID 29087512, 16380477
- Socs3 (suppressor of cytokine signaling 3): chromatin immunoprecipitation assay, inferred by curator [GTRD, TRRUST]; PMID 18077349, 29087512, 27924024
- Kif12 (kinesin family member 12): chromatin immunoprecipitation assay, inferred by curator [GTRD, TRRUST]; PMID 29087512, 27924024, 19005009
- Mafb (MAF bZIP transcription factor B): inferred by curator [TRRUST]; PMID 16274963, 29087512, 21098558
- Egr2 (early growth response 2): inferred by curator [TRRUST]; PMID 16495311, 29087512
